Compound: ALFENTANIL HYDROCHLORIDE
Species: Homo sapiens
Database: DGIdb

Targets (4):
- COMT (catechol-O-methyltransferase): PharmGKB
- JAK2 (Janus kinase 2): JAX-CKB
- OPN4 (opsin 4): TTD
- OPRM1 (opioid receptor mu 1): agonist; ChEMBL, DTC, TEND, TdgClinicalTrial
